# H3K9me3_myotube_hg19_1

Organism: Homo sapiens
Source: Harmonizome dataset ENCODE Histone Modification Site Profiles
Set type: histone modification site profile
Association: gene-histone modification site profile associations by modification of histone near gene in cell line
Measurement: histone DNA-binding by ChIP-seq

Genes (1205):
A2M, AARD, AARS2, ABCC12, ABCC8, ACOT12, ACTBL2, ACTG1, ACTL7B, ACTN1, ACTN2, ACTRT1, ACY3, ADAMTS18, ADAMTSL3, ADAP2, ADCY7, ADCYAP1, ADM2, ADNP2, ADORA2A-AS1, ADRB1, AFF2, AFG3L1P, AGGF1,
AHSP, AIP, AKAP11, AKAP19, ALDH1A2, ALDH3B2, ALKBH3, ALX1, AMIGO1, AMN, ANKFN1, ANKRD18DP, ANKRD26P3, ANKRD31, ANKRD34B, ANKRD54, ANO2, ANO5, ANPEP, APBA2, APEH, APOL5, APRG1, AQP9, ARHGAP20,
ARHGAP30, ARHGAP39, ARHGAP40, ARID3C, ARMC3, ARMC9, ART1, ASB18, ASB2, ASCC2, ASCL1, ASGR2, ASIC2, ATF4, ATF7IP2, ATG4B, ATOH1, ATP5MC3, ATP6V1E1, AVPR1A, B4GALNT2, BAIAP2, BANF2, BARHL1, BARHL2,
BARX2, BATF, BCL2L10, BCL6B, BDH1, BHMT, BMP6, BOK, BPIFA2, BPIFB2, BPIFB4, BRINP1, BSX, BTNL8, C10orf53, C10orf88, C14orf39, C15orf40, C19orf38, C1orf94, C1RL-AS1, C2CD4B, C3P1, C9orf152, CADM1,
CADPS, CALCB, CAMP, CBR1, CCDC150, CCDC166, CCDC177, CCDC185, CCDC63, CCDC71, CCDC71L, CCDC81, CCIN, CCK, CD24, CD7, CDA, CDC27, CDC50B, CDIP1, CDKL2, CDKN2A-AS1, CECR7, CENPBD1P, CEP41,
CERS6, CETN1, CFAP77, CFAP90, CHEK2P2, CHFR, CHGA, CHMP3, CIART, CILP, CLDN10, CLDN14, CLEC14A, CLTCL1, CNR1, COCH, COL21A1, COL4A5, COL4A6, COL6A2, COL9A1, COLGALT2, COMP, COX6A2, COX7C,
CPM, CPNE4, CPSF4L, CPXM1, CR1L, CRHBP, CRIPAK, CRLF2, CSDE1, CSF2RA, CSMD2, CSRP3, CTAGE1, CTLA4, CTSE, CXADR, CXCL14, CXCR2P1, CXCR6, CYP17A1, CYP1A1, CYP2D6, CYP2J2, CYP3A4, CYP3A5,
CYP4F3, CYP7B1, CYTL1, CYYR1, DACH2, DCAF12, DCAF12L1, DCAF17, DCAF4L2, DCANP1, DCC, DCP1B, DDX19B, DDX3Y, DEK, DGCR8, DGKG, DHCR7, DHX40, DIO3, DIRAS3, DIRC1, DKK3, DLX6, DMRT3,
DMRTA1, DNAH8, DNAJC11, DNM1P35, DNM3, DOC2B, DORIP1, DPP6, DRC7, DSC3, DSCAM-AS1, DSP, DUSP1, DYNLRB2, EDNRA, EFCAB10, EFCAB13, EFEMP1, EGFL6, EGOT, EGR4, EIF2AK4, EIF3M, EIF5, EIF5A2,
ELOA3BP, ELOVL2, EML4, EMX2, ENO4, ENTPD8, EPB41L4A-AS1, EPHA3, EPHA8, ERVV-1, ESYT3, ETNK1, EXOC3L2, FAAH, FABP6, FAM107B, FAM135B, FAM153CP, FAM174B, FAM181A, FAM181B, FAM228A, FAM241B, FAM27E5, FANK1,
FAT2, FBLL1, FBP1, FBXO39, FCN1, FEM1C, FETUB, FGD3, FGF10, FGF7, FGL1, FLJ36000, FLJ43879, FLJ45079, FLT3, FMC1, FN3K, FOLR2, FOXA1, FOXA2, FOXD3, FOXE1, FOXG1, FOXI1, FPR1,
FPR3, FREM3, FRG1, FRG1BP, FRG2C, FSIP1, FSIP2, FSTL5, FYB1, FZD2, FZD7, GABRG3, GALNT15, GALNT9, GALR1, GATA2, GBX2, GCA, GCNT3, GHSR, GJC3, GKN2, GLB1L3, GLT6D1, GNL3L,
GOLGA5, GP1BB, GPNMB, GPR101, GPR158, GPR37, GPR50, GPR6, GPR78, GPR87, GRAMD2B, GRHL2, GRHL3, GRIK1, GRIK2, GRIN1, GRIN3A, GRK1, GRK7, GRPR, GSC2, GSPT2, GSS, GSX1, GUCY2D,
GYG2P1, H1-1, H2AC14, H2AC7, H2AC8, H2AJ, H2BC10, H2BC14, H2BC7, H2BC8, H2BC9, H3C1, H3C12, H3C4, H3C6, H3C7, H3C8, H4C16, H4C5, H4C6, HAND2, HAND2-AS1, HCK, HDAC9, HDC,
HDHD5, HENMT1, HLTF, HMCN1, HMGCS1, HOXD3, HOXD9, HPCA, HPD, HPVC1, HRH2, HS3ST2, HSP90AA4P, HSPA12B, HSPA2, HTR1A, HTR1B, HTR1D, HYDIN, HYI, ICOS, ID2B, IFNA2, IFNA5, IFNA6,
IFT88, IGFL4, IKZF3, IL2RB, IL3RA, IL9R, IMPACT, INA, INMT, INMT-MINDY4, IQCF4P, IQGAP2, IQSEC1, IRAG2, IRS1, IRS4, ISL1, ISL2, ITGA11, JAKMIP1, JPH4, KCNA3, KCNC3, KCND2, KCNG2,
KCNG3, KCNIP1, KCNJ16, KCNJ4, KCNJ9, KCNMB2, KCNS2, KDM3B, KDM5D, KHDRBS2, KHSRP, KIF2B, KIR3DL2, KIR3DX1, KL, KLF14, KLHL31, KLHL35, KLKB1, KLRC1, KLRD1, KRT20, KRT25, KRT39, KRT5,
KRT72, KRT83, KRTAP1-1, KRTAP10-3, KRTAP10-5, KRTAP10-7, KRTAP10-8, KRTAP12-2, KRTAP12-3, KRTAP19-2, KRTAP4-12, KRTAP9-3, KRTAP9-8, KYAT3, LACTB, LAPTM5, LAYN, LECT2, LEMD1, LHX4, LHX8, LILRA1, LILRB4, LILRP2, LIN28B,
LINC00102, LINC00111, LINC00112, LINC00304, LINC00323, LINC00421, LINC00460, LINC00479, LINC00487, LINC00596, LINC00612, LINC00652, LINC01551, LINC01555, LINC01630, LINC02393, LINC03103, LIPK, LIPN, LITAF, LOC100128531, LOC100128554, LOC100130264, LOC100132215, LOC100270746,
LOC100286922, LOC100287792, LOC100379224, LOC100500773, LOC100505716, LOC100506172, LOC100506207, LOC100506730, LOC100507391, LOC100507600, LOC100507651, LOC100631378, LOC150935, LOC157273, LOC255654, LOC283710, LOC284379, LOC284412, LOC284578, LOC284661, LOC285484, LOC285593, LOC285629, LOC285692, LOC285819,
LOC286114, LOC286359, LOC339166, LOC340113, LOC375196, LOC400548, LOC400958, LOC401463, LOC440173, LOC494127, LOC574538, LOC642236, LOC643802, LOC646214, LOC649133, LOC650226, LOC653486, LOC653712, LOC728175, LOC90246, LORICRIN, LRAT, LRFN2, LRFN5, LRG1,
LRIF1, LRP2BP, LRRC14B, LRRN1, LTF, LUC7L2, LUZP6, LY6H, LYPD3, LYZL6, LZTFL1, MAB21L2, MACROD2, MAN2A1, MARK2P9, MAST4, MB, MCF2L, MCF2L-AS1, MCTS2, MED4, MEI1, MEIOC, MEOX2, METTL8,
MGA, MGP, MINDY3, MIR1178, MIR1179, MIR1247, MIR1301, MIR196A1, MIR205, MIR205HG, MIR23B, MIR23C, MIR3121, MIR3141, MIR3148, MIR3150A, MIR3150B, MIR3185, MIR3194, MIR3616, MIR3648-1, MIR3667HG, MIR3668, MIR3687-1, MIR3690,
MIR3910-1, MIR3910-2, MIR4263, MIR4268, MIR4299, MIR4420, MIR4457, MIR4480, MIR4514, MIR4520-1, MIR4520-2, MIR4532, MIR4535, MIR4681, MIR4743, MIR4772, MIR4776-1, MIR4776-2, MIR504, MIR518F, MIR519B, MIR520B, MIR523, MIR525, MIR548F5,
MIR548Y, MIR551A, MIR561, MIR658, MIR663A, MIR874, MIR935, MIR99A, MIRLET7C, MIS18BP1, MKRN3, MKX, MORC2, MOXD2P, MPO, MPP3, MPZL3, MRFAP1L1, MRGPRD, MRGPRE, MRGPRG, MRGPRG-AS1, MROH7, MROH7-TTC4, MRPS14,
MRPS33, MSL3B, MST1P2, MTLN, MTMR1, MTPN, MTUS2, MXRA5, MYH11, MYH7B, MYO1B, MYO1H, N4BP2L2, N4BP3, NAA35, NACA2, NACA4P, NAF1, NAPSB, NAV2-AS4, NAXD, NBPF1, NCAM2, NCMAP, NCR2,
NDUFA6, NDUFS4, NEDD9, NEFH, NEURL1, NEUROD1, NEUROG2, NFAM1, NGDN, NHERF2, NHLRC1, NIBAN3, NKAPL, NKX2-3, NKX2-4, NKX2-6, NKX2-8, NLRC5, NLRP10, NMBR, NOS3, NOSTRIN, NOX5, NPBWR1, NPFFR1,
NPNT, NPY, NPY1R, NR1I3, NRBF2, NRBP2, NRG3, NTF3, NTN1, NTRK2, NTSR2, NUP210P1, NUP58, OCSTAMP, OLIG1, OLIG2, ONECUT2, OR10AD1, OR10H3, OR10H4, OR10Q1, OR10V1, OR10W1, OR11L1, OR13G1,
OR13J1, OR14C36, OR1F1, OR1F2P, OR1L3, OR1L4, OR2AT4, OR2C1, OR2F2, OR2K2, OR2L13, OR2S2, OR2T1, OR2T6, OR2V2, OR2Z1, OR4C3, OR4D5, OR4K17, OR5B3, OR5D14, OR5J2, OR8D1, OR9G1, OR9G9,
OTP, OTX1, OVGP1, P4HA3, PABPC3, PAK5, PAQR5, PARVA, PAX9, PAXX, PCAT1, PCDH10, PCDH8, PCDHA1, PCDHA10, PCDHA11, PCDHA12, PCDHA13, PCDHA2, PCDHA3, PCDHA4, PCDHA5, PCDHA6, PCDHA7, PCDHA8,
PCDHAC1, PCDHAC2, PCDHB1, PCDHB11, PCDHB14, PCDHB2, PCDHB3, PCDHB4, PCDHB9, PCDHGC5, PCK1, PCP4L1, PCSK9, PDCD1LG2, PEG10, PENK, PEX11A, PFDN4, PFKFB2, PGBD1, PGBD5, PGC, PHETA2, PHF2P1, PICSAR,
PIGG, PIP5K1B, PKDREJ, PLCG2, PLD4, PLGRKT, PLPPR1, PM20D1, PNLIPRP1, PNPLA4, PNPO, PODXL2, POM121L12, POM121L2, POMC, PON1, PON3, POTEH, POU3F4, POU4F2, PPCS, PPP1R2B, PPP1R2C, PRAC1, PRAC2,
PRDM13, PRDM14, PRKACG, PRR23A, PRR23C, PRSS1, PRSS42P, PSMB2, PSMB6, PSMB7, PSMD9, PTGER3, PTPDC1, PTPRZ1, PTRH1, QRFPR, R3HCC1, R3HCC1L, RAB37, RAB3D, RAD51C, RAMAC, RANBP17, RAPGEF5, RARRES2,
RASD1, RASEF, RASGEF1A, RASGEF1B, RASGRF2, RASGRP4, RBM11, RBM44, RBMXL1, RBMY1F, RBMY2FP, RBP7, RCVRN, RDH16, REC114, REEP3, REM1, RESP18, RFLNA, RFPL3, RFX6, RGS1, RGS14, RGS22, RGS7BP,
RHBDD1, RIC3, RIMS4, RIPPLY2, RNASE11, RNASE12, RNASE13, RNF126P1, RNF130, RNF175, RNF186, RNF20, RNF32, RNF32-DT, RNLS, ROCK1P1, ROPN1, ROR2, RPA2, RPF1, RPL29P2, RPN1, RPP30, RPRM, RPS6KC1,
RPSA2, RSPO4, RTP1, RUNDC3B, RYR2, SAA4, SBF1P1, SCAND3, SCARNA7, SCG3, SCGB1C1, SCIN, SCN10A, SCUBE3, SDHAF3, SDR9C7, SEC14L6, SEMA6D, SEPTIN3, SEPTIN4, SERPINA12, SERPINB12, SFI1, SFSWAP, SFT2D2,
SFTPD, SGCE, SH3GL2, SH3GL3, SH3TC2, SHANK1, SHANK2, SHANK3, SHOX, SIRPB1, SIRPD, SKOR1, SLC10A4, SLC13A5, SLC15A1, SLC16A14, SLC16A7, SLC18A3, SLC1A3, SLC22A12, SLC22A15, SLC22A17, SLC22A7, SLC27A2, SLC2A8,
SLC32A1, SLC34A2, SLC35B3, SLC35F1, SLC66A1LP, SLC6A17, SLC6A5, SLC7A10, SLC7A14, SLFN12L, SLFN13, SLITRK5, SLN, SNAP91, SNAR-E, SNCA, SNORA11B, SNORA28, SNORA70C, SNORA80A, SNORD109B, SNORD116-2, SNORD116-28, SNORD116-29, SNORD116-5,
SNORD116-6, SNORD12, SNORD12B, SNORD12C, SNORD139, SNORD83A, SNORD83B, SNRPB2, SNX16, SNX18, SNX29P2, SNX32, SOD3, SOSTDC1, SOX1, SOX14, SOX2, SOX30, SP5, SP8, SPAG6, SPAM1, SPATA18, SPATA3, SPATA31H1,
SPEM1, SPESP1, SPIDR, SPRR2G, SRCIN1, SRD5A1P1, SRD5A2, SRP19, SRY, SSTR1, SSTR2, SSUH2, ST8SIA6, STK38L, STPG2, SUCLG2, SUMO3, SUN1, SUN5, SUSD1, SYCP1, SYCP2L, SYNE3, SYT13, SYT2,
SYT9, TAFA2, TARM1, TAS1R2, TASOR, TBC1D21, TBC1D3, TBC1D30, TBC1D3F, TBL1Y, TBX20, TCF20, TCF21, TDRD5, TDRD9, TEKT3, TESPA1, TEX14, TEX22, TF, TFAMP1, TFIP11, TGFB1I1, TGFBR2, TGM5,
THAP7, THAP7-AS1, THBS1, THBS4, THEM4, THNSL2, TIGD7, TIPE3, TJP3, TLR2, TM4SF19, TM4SF19-DYNLT2B, TM4SF4, TMCO5A, TMED1, TMEM108, TMEM185B, TMEM200C, TMEM252, TMEM26, TMEM45B, TMEM51, TMEM51-AS1, TMEM71, TMEM97,
TMPRSS12, TMPRSS5, TNFRSF9, TNFSF9, TNK1, TNP2, TOX2, TRHDE, TRIM36, TRIM44, TRIM71, TRIML1, TRPA1, TRPC4, TRPM2, TSPAN18, TSPEAR-AS2, TSPYL5, TTC14, TTC16, TTC29, TTLL10, TTTY10, TTTY11, TTTY16,
TTTY18, TTYH1, TUB, TUBG2, TUBGCP3, TUG1, TXNL1, UBE2S, UBE4A, UBL4B, UCN3, UPB1, URB1, URB1-DT, USP44, USP9Y, UTP23, UTY, VAC14, VANGL1, VIPR1, VPREB1, VPS37B, VWA3B, VWCE,
WDR36, WDR74, WDR93, WFDC11, WFDC12, WFDC2, WHRN, WIF1, WNT3, WWP1, XIST, XKR3, YOD1, YPEL3, ZBTB20-AS1, ZBTB43, ZBTB44, ZCCHC12, ZCCHC7, ZFP3, ZFP41, ZFP82, ZFR2, ZFYVE28, ZIC2,
ZIC3, ZIC5, ZMYM6, ZMYND12, ZNF112, ZNF132, ZNF133, ZNF137P, ZNF140, ZNF174, ZNF19, ZNF222, ZNF223, ZNF225, ZNF226, ZNF229, ZNF235, ZNF256, ZNF257, ZNF280B, ZNF280D, ZNF284, ZNF285, ZNF295-AS1, ZNF30,
ZNF32-AS3, ZNF331, ZNF345, ZNF347, ZNF382, ZNF418, ZNF420, ZNF432, ZNF44, ZNF461, ZNF471, ZNF486, ZNF518A, ZNF518B, ZNF527, ZNF529, ZNF544, ZNF548, ZNF556, ZNF562, ZNF568, ZNF569, ZNF570, ZNF577, ZNF610,
ZNF611, ZNF630, ZNF649, ZNF663P, ZNF665, ZNF669, ZNF679, ZNF683, ZNF69, ZNF695, ZNF7, ZNF71, ZNF717, ZNF737, ZNF75A, ZNF781, ZNF790, ZNF793, ZNF829, ZNF835, ZNF84, ZNF841, ZNF879, ZNF880, ZNF90,
ZNRF4, ZPBP2, ZRANB2-AS1, ZSCAN12P1, ZSCAN32
